Organism: Homo sapiens
Source: miEAA, miRWalk GO mature

microRNAs (5):
hsa-miR-155-5p, hsa-miR-769-5p, hsa-let-7b-5p, hsa-miR-1-3p, hsa-miR-615-3p

microRNA set: GO0016936 galactoside binding
